Organism: Homo sapiens
Source: Enrichr library Rummagene signatures
Set type: gene sets mined from supplementary tables of open-access papers
Resource: https://rummagene.com/

Labelled down (179):
ACAP1, ACAP2, ACAP3, ADRB1, ADRB2, ADRB3, AGAP2, AP2A1, AP2A2, AP2B1, AP2M1, AP2S1, ARAP1, ARAP2, ARAP3, ARF6, ARFGAP1, ARFGAP2, ARFGAP3, ARRB1, ARRB2, ASAP1, ASAP2, ASAP3, CAV1,
CAV2, CAV3, CBL, CBLB, CBLC, CCR5, CDC42, CHMP1B, CHMP2A, CHMP2B, CHMP4B, CHMP4BP1, CHMP4C, CHMP5, CHMP6, CLTA, CLTB, CLTC, CSF1R, CXCR1, CXCR2, CXCR4, DAB2, DNAJC6, DNM1,
DNM1L, DNM2, DNM3, EEA1, EGF, EGFR, EHD1, EHD2, EHD3, EHD4, EPN1, EPN2, EPN3, EPS15, ERBB3, ERBB4, F2R, FGFR2, FGFR3, FGFR4, FLT1, FOLR1, FOLR2, FOLR3, GIT1,
GIT2, GRK1, GRK2, GRK3, GRK5, GRK6, HGS, HRAS, HSPA1L, HSPA2, IGF1R, IL2RA, IL2RB, IL2RG, IQSEC1, IQSEC2, IQSEC3, ITCH, KDR, KIT, LDLR, LDLRAP1, MDM2, MET, MVB12A,
NEDD4, NEDD4L, NTRK1, PARD3, PARD6A, PARD6B, PARD6G, PDCD6IP, PDGFRA, PIP5K1A, PIP5K1B, PIP5K1C, PIP5KL1, PLD1, PLD2, PML, PRKCI, PRKCZ, PSD, PSD2, PSD3, PSD4, RAB11A, RAB11B, RAB11FIP1,
RAB11FIP2, RAB11FIP3, RAB11FIP4, RAB11FIP5, RAB22A, RAB31, RAB5B, RAB5C, RAB7A, RABEP1, RBSN, RET, RHOA, RUFY1, SH3GL1, SH3GL2, SH3GL3, SH3GLB1, SH3GLB2, SH3KBP1, SMAD2, SMAD3, SMAD6, SMAD7, SMAP1,
SMAP2, SMURF1, SMURF2, SNF8, SRC, STAM, STAM2, STAMBP, TFRC, TGFB1, TGFB2, TGFB3, TGFBR2, TRAF6, TSG101, USP8, VPS25, VPS28, VPS36, VPS37A, VPS37B, VPS37C, VPS37D, VPS45, VPS4A,
VPS4B, VTA1, WWP1, ZFYVE9

Set: PMC4496176-oncotarget-06-8687-s002.xls-breast down-regulated-Unnamed 95
Study: PMC4496176
